decreased circulating ghrelin level
Mus musculus, Mouse Genome Informatics, Mammalian Phenotype annotations of single-gene genotypes

less than the normal blood concentration of the peptide hormone produced mainly by P/D1 cells lining the fundus of the stomach and epsilon cells of the pancreas that normally stimulates hunger and serves as a potent stimulator of growth hormone from the anterior pituitary gland

Identifier: MP:0011613
Synonyms: hypoghrelinaemia; hypoghrelinemia
Parent terms: is a abnormal circulating ghrelin level; is a decreased circulating hormone level

Genes whose perturbation gives this phenotype (4):
- Gpr26 (G protein-coupled receptor 26): Gpr26<tm1Yugs>/Gpr26<tm1Yugs> PMID:22815809
- Mboat4 (membrane bound O-acyltransferase domain containing 4): Mboat4<tm1Vlcg>/Mboat4<tm1Vlcg> PMID:20231469
- Snap25 (synaptosomal-associated protein 25): Snap25<tm1.1Bark>/Snap25<tm1.1Bark> PMID:26195742
- Trhr (thyrotropin releasing hormone receptor): Trhr<tm1Bau>/Trhr<tm1Bau> PMID:25490146
